Organism: Homo sapiens
Source: miEAA, GO Annotations indirect mature

microRNAs (145):
- hsa-miR-378a-5p
- hsa-miR-646
- hsa-miR-4272
- hsa-miR-4659a-3p
- hsa-miR-6776-3p
- hsa-miR-202-5p
- hsa-miR-30a-5p
- hsa-miR-215-5p
- hsa-miR-4427
- hsa-miR-193a-3p
- hsa-miR-421
- hsa-miR-99a-5p
- hsa-miR-5582-3p
- hsa-miR-6730-5p
- hsa-miR-4524a-5p
- hsa-miR-548p
- hsa-miR-4653-5p
- hsa-miR-30c-5p
- hsa-miR-15a-5p
- hsa-miR-6875-3p
- hsa-let-7c-3p
- hsa-miR-16-5p
- hsa-miR-4512
- hsa-miR-7844-5p
- hsa-miR-301a-5p
- hsa-miR-190a-3p
- hsa-miR-3679-5p
- hsa-miR-32-5p
- hsa-miR-6504-3p
- hsa-miR-15b-5p
- hsa-miR-1468-3p
- hsa-miR-199b-5p
- hsa-miR-1304-5p
- hsa-miR-4304
- hsa-miR-3915
- hsa-miR-195-5p
- hsa-miR-520a-5p
- hsa-miR-519d-5p
- hsa-miR-3180-5p
- hsa-miR-4659b-3p
- hsa-miR-497-5p
- hsa-miR-4325
- hsa-miR-181d-5p
- hsa-miR-5700
- hsa-miR-455-5p
- hsa-miR-4440
- hsa-miR-653-3p
- hsa-miR-484
- hsa-miR-4262
- hsa-miR-93-3p
- hsa-miR-545-3p
- hsa-miR-5571-5p
- hsa-miR-1257
- hsa-miR-525-5p
- hsa-miR-199a-5p
- hsa-miR-3662
- hsa-miR-337-3p
- hsa-miR-3115
- hsa-miR-1279
- hsa-miR-6513-3p
- hsa-miR-641
- hsa-miR-146a-3p
- hsa-miR-106a-3p
- hsa-miR-548n
- hsa-miR-30b-5p
- hsa-miR-25-3p
- hsa-miR-30a-3p
- hsa-miR-433-5p
- hsa-miR-4797-5p
- hsa-miR-5187-3p
- hsa-miR-26b-5p
- hsa-miR-367-3p
- hsa-miR-193b-3p
- hsa-miR-651-5p
- hsa-miR-130b-5p
- hsa-miR-5011-5p
- hsa-miR-1297
- hsa-miR-4496
- hsa-miR-488-3p
- hsa-miR-7703
- hsa-miR-1227-3p
- hsa-miR-548ar-3p
- hsa-let-7c-5p
- hsa-miR-19a-3p
- hsa-miR-6838-5p
- hsa-miR-192-5p
- hsa-miR-3921
- hsa-miR-5680
- hsa-miR-21-5p
- hsa-miR-8066
- hsa-miR-8067
- hsa-miR-3163
- hsa-miR-3616-5p
- hsa-miR-1277-5p
- hsa-miR-548at-5p
- hsa-miR-10a-3p
- hsa-miR-124-3p
- hsa-miR-629-3p
- hsa-miR-92a-3p
- hsa-miR-505-5p
- hsa-miR-129-5p
- hsa-miR-6858-5p
- hsa-miR-3617-5p
- hsa-miR-19b-3p
- hsa-miR-181a-5p
- hsa-miR-7159-5p
- hsa-miR-1224-5p
- hsa-miR-548f-3p
- hsa-miR-573
- hsa-miR-543
- hsa-miR-4524b-5p
- hsa-miR-92b-3p
- hsa-miR-505-3p
- hsa-miR-596
- hsa-miR-363-3p
- hsa-miR-4465
- hsa-miR-548a-3p
- hsa-miR-26a-5p
- hsa-miR-5681a
- hsa-miR-5585-5p
- hsa-miR-4282
- hsa-miR-216b-3p
- hsa-miR-424-5p
- hsa-miR-1185-5p
- hsa-miR-503-5p
- hsa-miR-4680-3p
- hsa-miR-548e-3p
- hsa-miR-301b-5p
- hsa-miR-342-3p
- hsa-miR-590-3p
- hsa-miR-4999-3p
- hsa-miR-3191-5p
- hsa-miR-375-3p
- hsa-miR-548az-3p
- hsa-miR-181b-5p
- hsa-miR-181c-5p
- hsa-miR-6508-5p
- hsa-miR-95-5p
- hsa-miR-3605-5p
- hsa-miR-4689
- hsa-miR-624-3p
- hsa-miR-410-3p
- hsa-miR-548l
- hsa-miR-301a-3p
- hsa-miR-548an

microRNA set: cytosolic ribosome assembly (GO:0042256)
